Organism: Danio rerio
Source: Gene Ontology annotations
Aspect: biological process
Evidence codes: IBA biological aspect of ancestor; IGI genetic interaction; IMP mutant phenotype

Genes annotated directly (58):
- acvrl1 (activin A receptor like type 1): acts upstream of or within, IMP PMID:12050147; IMP PMID:17911384
- amot (angiomotin): acts upstream of or within, IMP PMID:19590046
- amotl1 (angiomotin like 1): acts upstream of or within, IMP PMID:19590046
- aplnra (apelin receptor a): involved in, IBA
- aplnrb (apelin receptor b): involved in, IBA
- arhgef7b (Rho guanine nucleotide exchange factor 7b): acts upstream of or within, IMP PMID:17573532; IMP PMID:22206757
- bmpr2a (bone morphogenetic protein receptor type 2a): involved in, IBA
- crim1 (cysteine rich transmembrane BMP regulator 1 (chordin-like)): acts upstream of or within, IMP PMID:16524703
- crip2 (cysteine rich protein 2): acts upstream of or within, IMP PMID:40074973
- cyp26a1 (cytochrome P450 family 26 subfamily A member 1): acts upstream of or within, IMP PMID:15680360
- dzip1 (DAZ interacting zinc finger protein 1): acts upstream of or within, IGI with ZFIN:ZDB-GENO-100622-10, ZFIN:ZDB-MRPHLNO-100609-3 PMID:20156556; IMP PMID:20156556
- efnb2a (ephrin B2a): acts upstream of or within, IGI with efnb2b PMID:25834021; IGI with sox7 PMID:25834021
- eng (endoglin): acts upstream of or within, IMP PMID:37264878
- ephb2a (eph receptor B2a): acts upstream of or within, IGI with rasa1a PMID:24837431; IGI with ephb4a PMID:24837431
- ephb4a (eph receptor B4a): acts upstream of or within, IGI with rasa1a PMID:24837431; IGI with ephb2a PMID:24837431; IMP PMID:24837431
- fcsk (fucose kinase): acts upstream of or within, IGI with ZFIN:ZDB-GENO-230809-1, ZFIN:ZDB-MRPHLNO-230630-1 PMID:34400136; IMP PMID:34400136
- fer (fer tyrosine kinase): acts upstream of or within, IMP PMID:29168762
- foxc1a (forkhead box C1a): acts upstream of or within, IGI with ZFIN:ZDB-MRPHLNO-060520-1, ZFIN:ZDB-MRPHLNO-061111-2, ZFIN:ZDB-MRPHLNO-061111-3 PMID:19458328; IGI with ZFIN:ZDB-MRPHLNO-061111-2, ZFIN:ZDB-MRPHLNO-061111-3 PMID:19458328
- foxc1b (forkhead box C1b): acts upstream of or within, IGI with ZFIN:ZDB-MRPHLNO-060520-1, ZFIN:ZDB-MRPHLNO-061111-2, ZFIN:ZDB-MRPHLNO-061111-3 PMID:19458328; IGI with ZFIN:ZDB-MRPHLNO-061111-2, ZFIN:ZDB-MRPHLNO-061111-3 PMID:19458328
- foxh1 (forkhead box H1): acts upstream of or within, IMP PMID:17306248
- git1 (GIT ArfGAP 1): acts upstream of or within, IMP PMID:22206757
- gmds (GDP-mannose 4,6-dehydratase): acts upstream of or within, IGI with ZFIN:ZDB-GENO-230809-1, ZFIN:ZDB-MRPHLNO-230630-1 PMID:34400136; IMP PMID:34400136
- hey2 (hes related family bHLH transcription factor with YRPW motif 2): acts upstream of or within, IMP PMID:15097998; IGI with sox7 PMID:25834021
- hsp90ab1 (heat shock protein 90 alpha family class B member 1): acts upstream of or within, IMP PMID:23139789
- igf2bp2a (insulin like growth factor 2 mRNA binding protein 2a): acts upstream of or within, IGI with ZFIN:ZDB-CRISPR-250501-2, ZFIN:ZDB-CRISPR-250501-3 PMID:39722688
- igf2bp2b (insulin like growth factor 2 mRNA binding protein 2b): acts upstream of or within, IGI with ZFIN:ZDB-CRISPR-250501-2, ZFIN:ZDB-CRISPR-250501-3 PMID:39722688
- itga4 (integrin subunit alpha 4): acts upstream of or within, IMP PMID:31582646
- itgb8 (integrin subunit beta 8): acts upstream of or within, IGI with ZFIN:ZDB-MRPHLNO-120823-7, ZFIN:ZDB-MRPHLNO-120907-1 PMID:22206757; IMP PMID:22206757
- kdr (kinase insert domain receptor (a type III receptor tyrosine kinase)): acts upstream of or within, IGI with ZFIN:ZDB-MRPHLNO-050906-2, ZFIN:ZDB-MRPHLNO-080516-11 PMID:26483474
- kdrl (kinase insert domain receptor like): acts upstream of or within, IMP PMID:16968815; IGI with ZFIN:ZDB-GENO-130719-5 PMID:23462469; IGI with ZFIN:ZDB-MRPHLNO-050906-2, ZFIN:ZDB-MRPHLNO-080516-11 PMID:26483474
- kmt2d (lysine methyltransferase 2D): acts upstream of or within, IMP PMID:31479440
- krit1 (KRIT1 ankyrin repeat containing): acts upstream of or within, IMP PMID:24990152
- lgals8a (galectin 8a): acts upstream of or within, IGI with ZFIN:ZDB-CRISPR-250501-4, ZFIN:ZDB-CRISPR-250501-5 PMID:39722688
- lgals8b (galectin 8b): acts upstream of or within, IGI with ZFIN:ZDB-CRISPR-250501-4, ZFIN:ZDB-CRISPR-250501-5 PMID:39722688
- lmo2 (LIM domain only 2 (rhombotin-like 1)): acts upstream of or within, IMP PMID:17090656; IMP PMID:23285103
- mcamb (melanoma cell adhesion molecule b): acts upstream of or within, IMP PMID:15580611
- mib1 (MIB E3 ubiquitin protein ligase 1): acts upstream of or within, IMP PMID:17251261; IGI with ZFIN:ZDB-GENO-210922-2, ZFIN:ZDB-MRPHLNO-051121-1, ZFIN:ZDB-MRPHLNO-070509-1, ZFIN:ZDB-MRPHLNO-210311-1 PMID:30656567
- mtmr8 (myotubularin related protein 8): acts upstream of or within, IGI with tal1, ZFIN:ZDB-MRPHLNO-090506-1 PMID:20815916; IMP PMID:20815916
- nf1b (neurofibromin 1b): acts upstream of or within, IGI with nf1a, nf1b PMID:19966217; IMP PMID:19966217
- notch1b (notch receptor 1b): acts upstream of or within, IMP PMID:17251261
- npas4a (neuronal PAS domain protein 4a): acts upstream of or within, IGI with ZFIN:ZDB-MRPHLNO-170517-1, ZFIN:ZDB-MRPHLNO-170517-2 PMID:28082451
- npas4l (neuronal PAS domain protein 4 like): acts upstream of or within, IMP PMID:27411634
- pdcd10a (programmed cell death 10a): acts upstream of or within, IGI with ZFIN:ZDB-MRPHLNO-090625-1 PMID:19370760; IGI with ZFIN:ZDB-MRPHLNO-090626-3, ZFIN:ZDB-MRPHLNO-090626-4 PMID:19370760; IMP PMID:19370760; IGI with ZFIN:ZDB-MRPHLNO-090625-1 PMID:22182521
- pdcd10b (programmed cell death 10b): acts upstream of or within, IGI with ZFIN:ZDB-MRPHLNO-090625-1 PMID:19370760; IGI with ZFIN:ZDB-MRPHLNO-090626-3, ZFIN:ZDB-MRPHLNO-090626-4 PMID:19370760; IMP PMID:19370760; IGI with ZFIN:ZDB-MRPHLNO-090625-1 PMID:22182521
- ptena (phosphatase and tensin homolog A): acts upstream of or within, IMP PMID:16193492 | involved in, IBA
- ptenb (phosphatase and tensin homolog B): acts upstream of or within, IMP PMID:16193492
- ptprb (protein tyrosine phosphatase receptor type b): acts upstream of or within, IMP PMID:23251467
- rasa1a (RAS p21 protein activator (GTPase activating protein) 1a): acts upstream of or within, IGI with ephb2a PMID:24837431; IGI with ephb4a PMID:24837431; IMP PMID:24837431
- runx1 (RUNX family transcription factor 1): acts upstream of or within, IMP PMID:11934867
- sox18 (SRY-box transcription factor 18): acts upstream of or within, IGI with ZFIN:ZDB-MRPHLNO-080725-1, ZFIN:ZDB-MRPHLNO-151020-4 PMID:24269955; IGI with sox7 PMID:25834021
- stab2 (stabilin 2): acts upstream of or within, IGI with ZFIN:ZDB-MRPHLNO-130424-1, ZFIN:ZDB-MRPHLNO-140924-3, ZFIN:ZDB-MRPHLNO-140924-4 PMID:24586357; IMP PMID:24586357
- tal1 (T-cell acute lymphocytic leukemia 1): acts upstream of or within, IMP PMID:15644413; IMP PMID:16968815; IGI with tal1, ZFIN:ZDB-MRPHLNO-090506-1 PMID:20815916
- tbx20 (T-box transcription factor 20): acts upstream of or within, IMP PMID:12397116
- tie1 (tyrosine kinase with immunoglobulin-like and EGF-like domains 1): acts upstream of or within, IMP PMID:19880500
- tll1 (tolloid-like 1): acts upstream of or within, IMP PMID:10375503
- twsg1a (twisted gastrulation BMP signaling modulator 1a): acts upstream of or within, IGI with twsg1b PMID:15525664
- twsg1b (twisted gastrulation BMP signaling modulator 1b): acts upstream of or within, IMP PMID:15525664; IMP PMID:29473997
- vegfaa (vascular endothelial growth factor Aa): acts upstream of or within, IMP PMID:16968815; IMP PMID:25117453; IMP PMID:26483474

Further genes annotated to more specific terms (219):
abca1a, ackr3a, ada2b, adamts18, aggf1, akr1a1a, alox5ap, amotl2a, amotl2b, angptl2b, angptl4, ano6, apela, apln, arfgef2, arhgef9b, bmp10l, brcc3, c1galt1b, c1galt1la, c1galt1lb, c1ql4l, calcrlb, cald1b, camsap2b,
cbln5, ccbe1, ccm2, ccm2l, cd93, cdh13, cdh5, cdkn1a, cds1, cep41, cfi, ciao3, colec12, cxcl8a, cxxc5a, dab2, dcbld2, dhx15, dlc, e2f7, e2f8, ecscr, egfl7, eif3i, eif4e2,
engl, epas1a, epha2b, erg, esama, ets1, ezh1, fbn3, fbxw11a, fbxw11b, fbxw7, fermt2, fgfr2, fli1, fli1rs, flt4, fmnl3, fn1a, foxf1, gata2a, gdf2, gdf6a, glmnb, gng2, gpc3,
gsk3ba, hapln1b, hars, hdac3, hdac9b, hexb, hhex, hlx1, hmgcrb, hoxd4a, hpse, hs6st2, hspa12b, igfbp2a, igfbp2b, igfbp7, insra, iqsec1a, isl2a, ism1, jmjd6, kdm4ab, kif11, klf2a, ldb2a,
lgals2b, lmln, loxl2a, loxl2b, lpar2b, lpar4, lpar6b, map3k7, marcksl1a, marcksl1b, mb, med14, meis1b, mios, msna, mt2, mtbl, myh9a, myo6a, naa35, ndst1b, nkx2-5, notch1a, nr2f1b, nr2f2,
nrarpa, nrarpb, nrp1a, nrxn3b, ntn4, nup153, nus1, osr1, pald1a, pappa2, pard3ab, pdcl3, pdgfaa, pdgfba, pdgfrb, peak1, perp, pik3c2a, pkma, pkmb, pld1a, plekhg5a, plekhg5b, plekhh1, plpp1b,
ppp1cc, ppp2r2aa, ppp2r2ab, ppp4ca, prcp, prok2, ptgs1, ptprbl, ptprjb.1, rab11a, rab13, rack1, radil2a, radil2b, rapgef1a, rasa3, reck, rnasel3, rnf213a, robo4, rspo1, rspo3, s1pr1, sars1, scube1,
scube2, sdf4, sec14l8, sema3aa, sema3ab, sema3e, sema6ca, sestd1, sh3kbp1, shc1, si:ch211-167j9.5, sirt1, slc2a1b, slc39a5, smad5, smarcal1, smo, spns2, srfa, srsf6a, stat4, stk25b, sytl2a, sytl2b, tardbpa,
tbx6, tcf21, tdgf1, tek, tgfbr3, thsd7aa, tmem201, tnfrsf19, tnfrsf21, tp53, trim33l, tspan18a, vap, vegfab, wars2, wnk1a, wnt5b, yap1, yjefn3

GO term: blood vessel development
The process whose specific outcome is the progression of a blood vessel over time, from its formation to the mature structure. The blood vessel is the vasculature carrying blood.
Identifier: GO:0001568
Parent terms: is a animal gross anatomical part developmental process; part of vasculature development
Child terms with annotated genes: blood vessel maturation (3); angioblast cell differentiation (1); blood vessel morphogenesis (236); blood vessel endothelial cell differentiation (6); artery development (24); venous blood vessel development (10); coronary vasculature development (7); glomerulus vasculature development (3)
